# GATA6 (GATA binding protein 6) (part 3 of 4)

Organism: Homo sapiens
Source: TFLink, small- and large-scale evidence

Targets, continued:
PHLPP2, POLR2M, ELK4, GMNN, DTYMK, CHI3L2, DOCK8, SYVN1, RCHY1, SNRPA, ATP5F1D, NKG7, MTMR6, RHEBL1, TBCD, GCC2, PTGES3L, EIF4H, PTPN4, SMIM26, MAB21L3, RAPGEFL1, FUNDC2, HACL1, GTPBP4,
BPIFA1, APOC4, NUBPL, TMEM121, EZH2, RPL21, LUC7L2, USP7, ARFGAP2, KCNJ6, NUP43, RFX7, NAGPA, FAM110B, GAS2L1, ARHGAP5, AFG3L2, FMO1, CCAR2, ARL1, SLC26A10P, PIP4P1, CCDC51, RPP30, CNN2,
RBM8A, ZNF121, OTUB1, B4GALT1, EFL1, CAMKK2, ZNF211, GGH, C13orf46, TYMP, SENP3-EIF4A1, GSK3B, ZNF689, PPP4R3A, BMPR1B, MAG, TUBG2, RWDD2A, SEMA3B, HDAC3, PCSK1, KYAT1, KDM1A, NUDCD2, ANGPTL4,
EMC9, RNF224, ATP8A2, FBXO15, SLC4A4, USHBP1, ERI2, FPR1, ANKRD23, NR2F1, PLPP1, F11R, HSD11B2, WAPL, EDDM3B, SLC35G2, ATF4, ZKSCAN1, KIF5B, MORF4L1, ZNF358, TTL, LINS1, SNAP91, ZC3H12C,
MYC, WNT2, BCL3, GSTA4, PPM1A, HOXB8, EIF4G3, ATP10D, NOL10, ITGB6, CCNT2, SPINK5, SHISA3, TYW3, RAB33B, VWA5B2, H2BC21, AASS, IGSF11, MAGI3, TOR3A, DHX40, YOD1, SMC2, UBR5,
CNNM3, CNKSR2, JTB, GTF3A, EIF3L, OOSP4A, ZNF580, LAMP1, IRF1, GALNT11, MRPL57, POFUT4, PPP1R2, WFIKKN2, LACTB, C4orf33, TMEM106B, SELENOK, CACHD1, TLCD1, TCF7L1, ZNF112, KRT10, CHST9, RAB11FIP5,
MUS81, PTDSS1, PRPF8, BTN3A3, TMEM263, MED30, DLD, MRPS17, HDDC3, NCAPG2, MASP2, TRIM32, BPIFB3, PIAS1, TEKT1, ELANE, DHRS12, IL9, PROSER1, ZNF232, EPHX1, APLP2, ZNF699, PARPBP, PGS1,
TNS1, ZNF432, KHDRBS3, SLC8A1, DIP2B, ABHD1, TMA16, TRPC4, GNAI1, RBM17, IMPA1, SNU13, TP53INP1, FMNL3, LHX2, NAPA, NFE2L2, TSHZ2, BCAS1, MYL4, SHROOM4, ARL6IP4, MAD1L1, SEC61G, RPL39,
CMTR2, SUOX, ZNF14, LSM5, EFCAB3, PRSS3, AP3S1, SMYD2, FGF10, ITGA7, ESPN, SPRED2, KDM3A, PPFIBP2, SPAG7, TMEM218, TOR1B, RHOF, FBXO36, B4GALT4, FAAP20, TESC, TFPI, IFI27L1, NUDT12,
FBXO31, ATF7, ECD, POLM, PTGR1, RAB11FIP2, OSBPL9, IMMP1L, ASH1L, DPEP2NB, RPF2, CPEB1, EAPP, DMRTC2, SPINK1, ZMYM1, RINL, NDUFA6, EXO5, SCP2D1, RHPN2, NXPH4, MFAP3L, CDCA7L, ENTPD2,
SNX7, FASTKD1, RPL28, ANXA5, TBC1D7, STUB1, TEX2, CD9, KRR1, SLCO1B3, DAPP1, FBXL16, SMAP1, SEMA3C, FBXO7, MTCL2, GAS1, C8orf76, NAAA, RAD23B, CASP10, TOX3, EPN3, SHBG, EXOSC7,
WNT2B, MARK2, FAM217B, LPAR2, REEP4, KCNK10, EPHB4, COP1, PLAAT5, RALGAPA2, TRABD2A, B3GNT5, ZNF227, WBP4, NXT1, GRM4, SMPDL3A, FFAR2, GAPVD1, AK6, SFMBT1, MDN1, DYNLT4, BRD2, AACS,
CDKN2AIP, GPR85, ABL1, CHMP2A, PSME2, TMEM209, SPHKAP, SNTA1, TMTC2, DNAJB9, BCCIP, CITED4, CA14, TCEANC2, SHANK3, RAB35, WDFY3, ALDH5A1, EMCN, ALCAM, TLE4, TM2D1, POU6F1, CA5B, SLC22A1,
APELA, SOBP, RNPEPL1, BDH1, OPA1, NCAM1, GSTM3, LCN9, DCLRE1B, POLR2A, TMEM187, DCAKD, RBM38, NPAS3, PCDH1, SLC25A11, CRCP, S100Z, ARL3, NDEL1, SNRPB, JAGN1, RIF1, SIRT5, PMEPA1,
PLXDC2, FEM1A, PRKG2, UGT1A6, SIGLEC5, TSPYL4, NFATC1, RPS24, OR1L1, EMC8, ZNF502, STK32B, MPC2, SLC35A5, NEUROD6, STARD6, CYP51A1, MEIG1, FAM3B, PURG, BCL7C, ACAA1, GBP4, PABPN1, DAGLA,
MAPK1, ERBIN, CMTM6, DDX31, KCNN2, NDUFB8, SMYD3, PSMD8, POP4, PCNX3, DEPDC1B, ZNF32, PPM1G, RASSF4, ERLN, NARS1, PSD4, SBDS, ACVR1B, MPP7, AHCYL2, TIMM22, ZNF521, RDH10, PPARG,
TMUB2, TNFRSF19, BIRC2, VPS9D1, PACSIN3, MYH9, CPPED1, TPR, TMEM170A, GOT2, BDKRB2, BIRC6, RERE, CHERP, USP20, PDP2, NHLRC1, CCDC196, ZSCAN9, PDK4, CLN5, CBX5, TMEM182, TARBP1, MFAP3,
NRBF2, RASGEF1B, APOBEC3D, BICDL1, ZC4H2, PATJ, LAMTOR1, SNRPC, TFB1M, SPRY3, MPV17L2, SELENBP1, IGSF3, MOB3C, UBE2J2, TM7SF3, NR1H3, ANGPTL6, NUDT7, STX18, FKSG62, FASN, ST3GAL5, PIGU, GEMIN2,
XPC, ERV3-1, BHLHE40, ARRDC3, ARHGAP24, TCF12, SPATS2, STIP1, ERMP1, FRMPD2, NCR3, LRRC8C, ASAP1, PIGQ, TRPV3, HNRNPA2B1, FKBPL, SETDB1, LRRFIP2, GFOD2, ACKR2, ZNF799, ID2, CDK14, POLDIP2,
PAPSS1, RFLNA, CELF1, KIF21A, NETO2, OR5M1, LY9, ZNF554, CRTAP, HEATR3, IL22RA1, RPS2, WDR89, GIT1, AGBL5, ADGB, TBCK, GABPB1, FLNB, C8orf58, OR10V1, C14orf119, EHBP1L1, DYNC1H1, ZNF12,
DLL1, PLLP, ANKRD65, RPS6KA1, ZNF175, POLDIP3, SSH3, SETD4, POLR1C, GMPPB, ZNF439, GABARAPL1, PDHB, ERICH3, SYBU, CNNM2, DGKQ, GBX2, HSPE1-MOB4, TMED4, TMEM50B, ZC3H12A, SPCS1, EDEM1, ZNF768,
RNF114, FEN1, VAPB, TSSK6, FMC1, SNTB1, SYS1, MAFG, SLC15A2, NHLH2, ZNF195, PCGF3, CEP85, MCC, RPS19BP1, HMGXB4, CLDN4, EFEMP2, ATIC, MZF1, PLAAT3, AGTPBP1, C1QTNF2, FOXF2, NEBL,
TINAG, CRY1, SDE2, DKFZp434P228, TMED3, CDH22, TASP1, SOWAHC, SERINC2, SETD5, TSC1, FBXO4, C1orf50, MOGAT3, TNRC18, EAF2, RAB34, PIDD1, WNT9A, PEX14, DEMA1, UNC13D, COL5A2, HDGF, PAXIP1,
CCR6, UACA, STRBP, COX19, ARHGAP29, MTMR7, UQCR11, LRIG3, LARP4, PPP1CC, SNX24, TRMT2B, FIG4, MAP7D1, TMSB4X, ANKRD40, ATOSA, MBOAT2, IL18R1, DHX37, PFDN6, TTC7A, INAFM1, LDLRAD4, SHROOM1,
GORASP2, CREB3L4, ABLIM2, PIK3AP1, ESCO2, ZNF513, CRISP1, WDR46, CBLN1, ZNF93, AUNIP, ZMYM4, BRSK1, ISCU, ZNF683, ARF3, KBTBD8, KPNA1, EMSY, ZNF66, MSRB3, MANSC1, NKAIN1, TMPRSS11F, PHF21B,
NUP188, TMEM63C, PRND, PRKCSH, CEACAM5, GCAT, POGK, STARD10, AMIGO2, ALKBH5, POFUT1, SOAT1, SENP3, STEAP2, ST7, ZMAT5, MSI1, CLCN6, TRIM21, GRAMD1B, TRAV8-1, MAP3K2, MMP26, RABEP1, TIGD4,
HOOK1, DAPK1, TMPRSS2, CGGBP1, SPTSSB, GRINA, PC, ADRA2B, TOR4A, MRPL11, C1orf105, MED27, SWT1, TOMM20L, AKAP5, ESRP1, DCAF17, TSSC4, ZC3H8, AOAH, TNFAIP3, PPP5D1P, TRMT13, POLR1A, RCOR1,
UBE3C, ZFYVE27, GMIP, MIDEAS, RPUSD2, OLFM3, PHC3, HAVCR2, IFI6, SLC2A10, ANKIB1, GINS3, HPS1, ASCC3, HEBP1, IL13RA1, NR4A2, GFER, NUBP1, ZNF90, CNOT7, GHDC, SLC9B2, DNASE2, SNX25,
SMARCC2, ADORA2A, CCNL2, RBM10, WDR1, ABCC4, RNF11, PEX6, CCT5, NFATC2, CAPN8, DBI, WASF1, DMGDH, SLC25A46, NFKB1, HEATR6, KASH5, SSR3, LMBRD1, MLYCD, ZNF442, REELD1, E4F1, AKR1C1,
PCDHGC4, SNRNP27, TNFSF18, CD72, ENDOV, RNF39, TCP1, GOT1L1, SCN1B, VAX1, TOMM22, USP24, COX7A2, HLF, SDC4, SLC6A14, MINPP1, SORBS2, CBX3, TSPAN11, MRGPRF, TRAF2, PANX2, C19orf53, GOPC,
AFMID, USP30, FUNDC1, LAMTOR2, TRIM14, CDH1, RNF217, SUCLA2, MED10, ANKRD13C, ZNF573, PDCL3, PLD1, PSMC1, NUDT19, EP400P1, MPP4, GBA1, COMT, SGCE, DENND6A, TADA2B, ACVR2A, INTU, COQ2,
HMGB4, TRGV8, NECAB3, CDKN2A, PI4KA, CD2AP, ZNF839, LMBR1L, CD2BP2, FER, SGSM3, CCKBR, SERPINB4, TSN, PTPRG, PROC, PPP6R1, SLC38A11, C9orf50, AMER1, ARL14EP, TUBB2A, MBLAC1, SH2D3A, ZNF367,
ZNF441, SWAP70, TCHP, KCTD14, RAB2A, GSTO2, DENND10, CHMP4B, MAN1A2, AEBP2, GNAI2, RPLP1, ATXN7L1, MAP3K5, SPIRE2, DRG1, BRI3, TNFRSF10B, HHAT, VEGFA, XK, SF3A3, CAMK2N2, GLO1, ADGRF3,
THNSL2, IFT70B, KRABD2, LYAR, AOPEP, SDHAF2, EMC4, TPM3, DMTN, RPUSD4, FNBP1L, COXFA4, ERCC6L, CASP8, CXCL16, LAMB1, LRTM2, CD300LF, GPN2, TULP2, TRAPPC5, PCYT2, SLC10A1, PFKFB4, IFNGR1,
FBXL14, UBTD1, OPN3, UBE2E1, HNRNPD, NKIRAS2, THOC2, API5, TRMT1, ASMT, WDR25, MYLK3, STAP2, FBXL4, SAMD13, CPSF2, FGF21, SH2B1, CDX1, ZNF200, CRADD, SERBP1, UQCC6, IRF9, CETN3,
MSLNL, DIRAS2, TPK1, TUBGCP3, CYB5R5, RPLP0, FAT4, PTK6, CIMAP2, PCDHB8, SEPTIN7, CA12, ARL8B, ZCWPW1, NCKAP1, CEP162, TSHZ1, ZNF490, PPP1R15B, CFAP96, SMIM14, BIK, SP1, H2AC6, ATP2C1,
NANS, CCDC122, PTRH2, RCC1, RNPS1, VRTN, PCMTD1, CIAO2A, VSTM2A, BMPR1A, USB1, PRELP, SMG8, ADPRS, CRELD1, CHAMP1, CFAP54, PTBP1, ZDHHC14, ALDH1A3, ICA1, ENOPH1, RO60, SLC35A3, VPS8,
CC2D1B, TAF7, SELL, UBR2, FBXO34, ARMC6, SLC35E2B, PICALM, HTR5A, SLC4A8, LEPR, CARHSP1, GEMIN5, FMNL2, CRLF3, YPEL1, FCF1, ITGA1, EMC2, PGM1, LINGO1, ZNF555, POLR1E, URGCP, SLBP,
CHML, SLC16A7, STK25, CTRB1, BAG4, TAS2R7, MLLT1, TNPO3, HPSE2, GPBP1, AP3M1, COX18, WWC3, TACC3, PHLPP1, SECTM1, ZZZ3, MST1R, ADCK5, CEP57, PAK2, ZMAT4, GFPT1, RASSF10, TSACC,
RNF186, ATP1B3, TRAJ50, PCDH18, RPL31, DUSP23, PHAX, MACROH2A2, CTSK, USH1G, RHEX, COPS3, DRC10, AJUBA, HYAL4, TRANK1, TMEM132A, TRIM3, ZNF570, NTRK2, PEX5L, HERC4, AOC1, ANKRD53, C1orf198,
LMO3, ISCA2, PAK1IP1, SSRP1, IER3IP1, CREM, TTC1, HAUS6, TBX18, MIA2, GDPD5, GPRIN1, PTPN6, PTCD1, ADGRB2, ALG10, PCID2, PKP3, MLH1, NAA16, ZNF444, RC3H2, IPO8, KCNK2, ANXA11,
OVGP1, CAT, ALG1L1P, CYFIP2, FXR2, C20orf141, CYBB, MED13L, PSMG4, NMUR1, NFU1, MEF2A, LGALS3BP, PRKAA1, ZNF79, ZNF605, ANKRD36, CYP2S1, PTPRCAP, KCNT1, PGBD5, GOLT1B, DYM, SNTB2, UNC50,
SKAP1, GATB, ADH7, TBC1D19, PPP2CA, HSP90B1, RPL12, ATF7IP2, TOR1A, SLC16A9, THOP1, PRRT4, HABP4, TAL1, GIN1, PSMB10, POU3F1, ATP1A1, OR1L3, MGAT1, AGO2, PGAP6, SS18, ATP6AP1, PTPN11,
MECOM, EMD, TIGD5, NDP, HECTD2, FAM193B, ELMO3, SIVA1, L1TD1, MAX, PRSS8, SYT8, ELAVL4, AGAP3, DSE, MUC5B, C2orf15, SULF2, NUDT11, MCRS1, SETD9, STX2, PARD6B, ELMOD3, CLN3,
LINGO4, AGL, MRPL22, CTSE, TMEM147, MAF, ZCCHC9, RPL37, RNF38, MED29, TOP2B, BMP2, COQ3, FAM168B, ZCRB1, DHRSX, DDIAS, FZD4, SLC17A5, CPA3, MIER3, ROBO4, TARS3, PHC1, PBDC1,
TTLL1, SLC25A33, SMC1A, IFRD1, LDHA, PLTP, GUCY1A1, DLAT, SNX11, PSORS1C1, RPS15, STAG2, HYAL2, TSPAN5, RAB20, EBPL, CCS, CHURC1-FNTB, SLC14A1, ZNF581, POP7, RAB8B, INO80B-WBP1, F10, ZFYVE26,
SLC60A1, BRIP1, ITPKC, DCPS, LONRF3, ZNF684, SLIT3, PIGP, ZNF615, NDFIP1, ZMAT1, EPSTI1, CDADC1, FAM149A, TRIM41, ZNF184, ARSK, BCS1L, RAB3GAP1, ABHD4, INTS14, MAP3K8, ZBTB44, ADRA1D, ACOT13,
RBM4, TSPAN17, SCD, NOL12, SERPINB8, NANOS1, PLCB2, NQO2, ATP7A, GP2, ATP13A1, USP25, RAB22A, ZFYVE28, ST3GAL6, DAPK2, CFAP44, GCDH, UAP1, CDK3, WDR12, NGLY1, CXorf38, NDUFAB1, SRP14,
TEX14, NDUFB5, DPH3, SCNN1A, PRDX6, USP5, GARS1, TMEM106C, CNIH3, ADRA2A, TPRA1, ATP7B, SDHD, TIMELESS, TGIF1, PDCD4, JUNB, ANGPTL8, VPS53, HOXB1, DKK4, MTR, CDIP1, RBL2, CTSZ,
SOD3, LLGL2, ATP6V0A1, BNC2, CSTB, TSR2, ANKRD24, LMF2, CPA2, EVPLL, KCNK9, VPS50, MZT1, TTBK1, ITGA5, SMC5, TMEM238L, ISX, KCNV2, CDC42EP2, PHF7, LEPROT, CCDC28A, TGFBR1, FAM20B,
PARP11, CFAP97, SMO, CDC50B, TRBV2, TM4SF18, EDARADD, IMPDH2, CCT6A, SIGLEC14, ZNF557, SNX30, LGALS12, RNFT1, NPC2, GPR68, ETFA, RELL1, PHF6, LRRC20, APH1A, SGMS2, MOB1A, OS9, USP27X,
CTPS2, SAR1B, ZBTB9, SLC38A8, CKAP4, TNRC6C, KCNMB4, DAB2, KLK10, ABHD5, LBHD1, PITPNM3, CDR2, LAMC2, MRPL16, KIAA1958, SEMG1, CHTF8, YIPF2, FHIT, ARPP21, DNAJC7, DTNA, SYTL5, RNF112,
TRPC3, KRTAP10-4, LRRC46, FAM53C, FAT1, ZG16B, PEX26, ANKUB1, NMD3, BSDC1, TRPM6, TOX4, RABEPK, VPS26C, ZNF300, FUCA1, SLC9A7, ANKH, PTPRA, TTK, CYP2E1, SOX5, PPAN, SECISBP2L, PSMD9,
BORCS6, ADA2, ZNF219, RRAS, CFAP97D1, ZNF185, MESD, GNG4, ATAD5, ESD, FOXI3, ZNF419, CEP70, C18orf54, ZFP1, RPL38, NEK11, RPL27, MBD3L1, PSME4, SLC25A30, SUCO, HAT1, DRC4, GNPDA2,
MGA, CDHR2, MOB4, CRNKL1, SLC7A6, CSNK1G2, NPAT, SLC22A23, MICOS10, DNAJB2, CLCF1, VMA21, STPG1, ARG2, SHPRH, TMEM54, GDF3, SNRPB2, ARL4C, FOXL2NB, SLC6A6, ZNF141, GSTCD, POLB, ARPC4-TTLL3,
AP1M2, PCNX4, ZBTB45, DMC1, KDM4C, MGST3, SCYL3, LHX8, FARSA, NCOA2, FGF12, BICD2, ZC3HAV1L, SOAT2, CFHR5, PRR19, UNC13B, GAD1, MRPL27, PBX3, STIL, HOXD3, ERC2, SLC45A4, GINS4,
TRIM2, MYH3, DNA2, TXNDC9, RBBP5, TAF5L, MS4A3, CARNMT1, NLRX1, MGLL, KLHL9, RBX1, ATF1, PLIN1, RTN1, CNST, FBXO21, POU2F1, MIEF2, PHLDB1, MYL12B, MAGI2, SPATA2, TRIM28, CAB39L,
POLR2F, MRPL39, HSPB2, FLOT1, BUD31, RDH5, KATNB1, P4HB, AGFG2, ZNF561, PHYHIP, SAMD10, CPA6, ORAI1, KCNJ10, WDR91, MS4A15, COPS6, RRAS2, ODF2L, DNAH12, CSF1, MEN1, CNOT8, ZNF333,
GPR37, KLHL23, INHBA, COX4I1, OR4D11, TLDC2, IDO1, TMED7, PACSIN1, GFI1, BMP1, C5orf63, PLAAT1, DENND2C, HSD17B2, MT1G, POGLUT3, CBL, KIZ, VEPH1, COPG1, IGF1R, DDX25, ZIC1, PHKA2,
MUTYH, SLC25A5, TRIM17, BCAS2, MTHFD1, NABP1, GTF2B, H1-0, B4GALT6, DUSP6, PYROXD1, CCDC125, MSMB, GMPR2, RPL26L1, PLEKHA5, XRCC3, BCKDHB, WIPI2, CCN4, GDF9, CDC20B, SIL1, BRMS1L, VSIG8,
AGBL2, TSPAN6, CDCA7, FAM89B, CEP112, IFT56, HSD17B6, RNASE11, FBXO2, ILF2, PSD, KANSL1L, GPALPP1, OST4, LRFN2, FAM50B, CCDC126, NSMCE4A, RBMX, ANKRD12, NDUFB11, PAFAH1B2, SH2D7, LRP10, SFRP5,
DNAAF8, TOMM20, CRK, ADGRB1, ZNF233, TOP3A, IRX3, CT62, EXOC3, PITPNA, ZNF649, NEK10, G3BP2, PPDPF, FAM20C, STOX2, N4BP2, ISYNA1, CXXC1, PLCL1, TACO1, MIS18BP1, KCTD3, SKIC8, ASF1B,
CCDC137, MRM3, CPNE3, IARS1, PDE6G, DORIP1, FAM13C, SPRR2A, SCML1, FUBP1, CTDSP1, RHBDD3, ARL6, CNPY2, SIX3, EIF2S1, GREB1L, TAX1BP3, GALNS, KLC4, ATP8A1, TSSK4, RAE1, GSKIP, P4HTM,
EFNB2, RPL35, USP49, DNAJC17, FGFR4, TMEM129, CTNNBIP1, MSL3, PSME3IP1, GRAMD2A, ZNF536, SORD, KLHDC8B, TP53I3, STK16, ABCA8, VWCE, SPIN2B, ZNF223, EEF2K, YAE1, PSKH1, SOX2, RNF25, SPIN4,
ATG13, UBE2D4, OSBPL1A, ACAA2, TMEM248, FLVCR2, ABHD14A, TFCP2L1, CCNG1, BECN2, RAB3IP, MYH15, MCM8, LIG1, SSUH2, MRPS2, FAM220A, RGN, MFSD12, PPP1R16A, PTGES, SERTM2, ATF6, PINX1, PNMA8A,
PDLIM2, RRAGB, EBP, LTN1, CNTRL, TUBG1, OSBPL10, NCLN, KCNG3, NCAPD3, CCDC40, FIGNL1, CDC23, HPD, IKZF5, POLR3F, RAD51, NBPF1, THSD4, DEDD, ELP3, TMEM175, FBXO40, CSTF2, ASNS,
RPS25, TMEM60, ADARB1, E2F4, NEMP1, CSNK2A1, GRIP1, UTP18, PMM1, CHAF1A, MRPL36, TRAJ49, NFYB, SEC14L1, SLC25A6, LYSMD2, STPG3, SPRYD7, ORC6, KIAA1549, EVPL, CCNJL, LACC1, PLAG1, ROCK2,
PACRG, KLHL13, MPHOSPH9, TAMM41, IRAK1BP1, VAV3, MTIF3, CFAP184, DDX42, BORCS8, DENND5B, CREB5, SMIM13, ZNF710, COA1, ZNF423, NEMP2, FUT1, TEN1, OSR2, NUDT9, DDIT4, C3orf86P, ARL5A, TP53I11,
RGS9, ADAM29, TES, JUND, ULBP3, CDC6, ATP11B, ACTR10, SLC9D1, DCAF11, RPAP2, VAMP1, RPS9, ZNF526, DNAH3, DNAJC27, CPSF6, ABHD14A-ACY1, ENTREP1, AP3D1, SCGB2B2, SIAE, PITRM1, MSH6, QTMAN,
PALM2AKAP2, PFAS, HSPG2, PDE6H, PDX1, UBXN4, PMP22, KLHL24, NECTIN1, FERMT2, XPO1, FDPS, ERN2, CLDN10, NRG3, NFE2L3, TMEM86A, UTP14A, VCP, MEF2B, QDPR, DNAJC28, GLRX, FTCDNL1, CDS1,
PPP2R1A, PGM2, ARNT2, KTN1, SLC25A4, KLHL35, ARFGAP3, SH3BP5L, CCDC169, RNASE7, ATP5MG, DSC3, CARD8, CFAP73, C14orf93, MTLN, RIC3, GCKR, RAB40B, RAB1A, TCEAL9, SERPINA6, LRRC47, RAPGEF4, CPSF3,
SNX6, MAB21L4, HOXA13, SMARCB1, PAFAH1B1, EXD1, DPP3, SHANK2, MAN2C1, IGFBP3, SLC12A2, MRPL48, PAG1, ATP5MF-PTCD1, SHOX2, ACOT11, MRPS6, CYB561A3, ATXN1, MRTFB, EIF4ENIF1, STYX, LRRC34, NBPF3, UQCRC2,
GTF2H1, ACER3, GALNT3, KIAA1191, YRDC, MICU2, SPTAN1, FOXA1, PPOX, ACIN1, ALDH1A1, TM9SF1, OCC1, DIO2, DRG2, CTU1, GFY, THAP6, SUB1, CLK1, BCL2L11, ANAPC4, RTL8C, NCK2, GABRB2,
PEG10, DENND1A, ZNF7, GRB7, ACE2, SNCAIP, EFCAB7, ASXL1, SH2D2A, TMEM51, ZMYND11, MIGA2, SNX1, SEPTIN1, LITAF, BCL2L13, YTHDC1, TRIB1, NBPF11, KCNIP2, CNPPD1, PDCD10, ASDURF, MRPL54, RABGAP1L,
TRAJ25, CLDN16, TYK2, C16orf46, TOP1MT, INHBC, REXO2, PRPF38B, PEPD, EXOC5, METTL5, MTAP, KXD1, ALOX5AP, MYRFL, NINL, SSNA1, CARD19, SMIM24, PPRC1, HTATIP2, ACTB, DIP2A, AAK1, TXNRD1,
PRKG1, PDS5B, RFXANK, RPS11, ZFP64, BRF1, IDUA, DRC9, COL21A1, PJVK, COMMD7, NFIA, USP9X, ACOX1, KLC2, SLCO5A1, UBE2B, CNTD1, DNAAF9, XPNPEP3, RAB42, ANAPC10, IFI16, SPCS2, PCDHGA3,
KRT7, ZNF627, ZNF530, REL, IMP3, SLC25A36, ADI1, DHX8, OR2F2, COL3A1, SLC17A7, SH3GL1, SLC25A16, USP14, FAM9B, CBX6, FAM162A, CCDC25, SPATA6, DDHD2, RPS3, INO80D, TAF4B, NQO1, NUDT18,
MRPL33, IQCE, NAB1, MAML1, FSD1L, SGO2, GNB5, CLDN22, TAPBP, RGS14, LARP7, PUDP, REXO4, HGH1, ANK2, CFL2, GRHPR, APP, ST6GALNAC4, ARID3A, CENPBD1P, GLUL, SRXN1, EML4, SF3B2,
MIS12, PHF5A, SERINC3, EIF2S2, PPIL2, DENND2B, EVI5, CPQ, LRRC4C, SLC2A9, WBP1, PNMT, AP3S2, ADAT2, SIGLEC11, MTHFD2, TSFM, ABAT, SLC35D1, NSMCE2, WASF2, CACNB2, VRK3, DOCK6, TMEM160,
PKN3, NAA60, COMMD10, DBNDD2, RAB11A, BBX, CGN, VPS41, MAP4K2, CARF, LRRC37B, POLR2K, UHMK1, RNF20, C11orf68, RASA2, FHDC1, CIC, AKAP11, ASH2L, ZNF821, CENPS, EIF3B, NDUFAF7, POMGNT1,
PARP10, HSPB1, EPB41L4B, GTF2H4, TFCP2, MYL12A, ARIH2OS, SLC6A19, LIPA, LY6G6D, APC, ACACA, ETV5, ITGB7, ZNF770, TMEM204, MATR3, TMEM101, ATRX, TMEM203, DGLUCY, WDR72, COL4A2, SLC12A9, TEX15,
H2BC13, GPR35, PUS10, TMEM123, DIS3L2, UBXN1, TTC13, ZNF385A, ALG11, PDIA4, CYGB, EDN1, RDX, GPX5, AGPAT2, S100A14, RNF145, IWS1, NINJ1, FARP1, IKBKG, ZNF213, RWDD4, JAML, ARSB,
SEPTIN3, SPG7, SERPINB6, ADRB1, FBXO30, LDAH, ASB9, TRNT1, MEPCE, FAM184A, HJV, ATRNL1, LRP4, DCAF13, PBX4, ANO7, WDR5B, TAF1, ADCY7, LNX1, GABRP, CLDN11, INTS4, DUSP28, CSKMT,
PKIB, GATA4, C10orf53, DBNL, COA4, CDIN1, RASA1, ZNF92, SLC66A1LP, MCM4, LAMB3, NKAP, MARCHF5, MBNL3, LTB4R, MINDY2, RCAN1, ALOXE3, KIFC2, CANT1, TRAF3IP2, LRRN4, DENND2D, TAF4, FZD1,
TBC1D22B, SUPT4H1, PKHD1L1, ALG14, XRCC6, RBBP4, SEMA6A, GRAP2, GBF1, COPS7B, NCOA3, TRAPPC2L, SH3BGRL3, ZNF624, XKR4, SCYGR2, SCYL2, CCNL1, MYO5C, PPT1, ZFP41, CIMAP1B, KCNF1, FCHO2, POP5,
DYNLL1, VANGL1, FAHD2A, FAM161A, KBTBD7, FKBP10, TMEM216, CREB3L2, SLCO3A1, CDC42BPG, OARD1, CYBA, RTN4IP1, DACH1, HOOK3, UGT3A1, GP6, ADAMTS1, ZXDA, NUP153, ARRB1, CEBPB, GATD1, HLA-DMA, PAIP2,
CDC20, SUCLG1, H2AC12, ZNF862, CHSY1, SRPK1, FSCB, CSNK2A2, CHCHD5, RPL8, ZBTB21, PITHD1, SIGMAR1, RADIL, MRM1, MARCKS, ADAMTS10, MAP3K11, SNX3, CLNS1A, IFT140, TMEM222, BAD, ATG16L2, SPIN1,
PPP1R12C, KHDRBS1, EIF2AK2, CASC3, FAXC, MBTD1, SEMA4A, CLGN, ST7L, SOST, TBX10, PRKDC, PDF, TXLNA, PFN3, SUCLG2, IFI35, DHDH, SLC38A6, TMEM144, PLEKHH1, PABPC4, RASSF8, ALG3, BARHL1,
GLCCI1, TGIF2-RAB5IF, BAK1, MT-CO2, ATXN7L3B, RUSF1, TRAP1, STX8, PGAM1, NFATC4, SMAD3, MAP2K5, UBXN7, CNTN4, ZNF34, MORN1, CPLANE1, PHF19, WDR59, GFM1, MTRES1, ERGIC1, KDM7A, MCM6, CDK2AP2,
ZNHIT6, PM20D1, PLXNB2, MT1H, SULT1A1, NUS1, IQGAP2, RNF125, FKBP11, CIDEC, RIBC2, SAXO6, RAB38, PRPF40B, P3H1, PSMG1, MIPEP, C1D, CARD10, WDCP, CMSS1, SH2D6, GNG12, RPS27A, GPC1,
OGFOD1, EDEM2, GUCD1, CCDC69, MBLAC2, LRRC58, TP53INP2, RRP1, ADH5, CDC50A, MRPS10, FXN, COG7, ZNF785, SPIRE1, SMIM10L1, TLE2, TRIM44, PARP14, GAA, RUSC2, SLC19A3, ZNF35, PSAT1, MIEN1,
DCUN1D4, FYB2, CTSD, TSHB, TBC1D10B, ANKRD62, RPS10, SLC13A3, GANAB, KRTAP23-1, SDCCAG8, SQOR, STBD1, PIN4, SCAMP3, ANKRD63, TARS1, CD83, NKAPD1, ACTR8, CASP6, KCNS1, DUSP12, ARHGAP10, HERPUD1,
SPNS1, YIF1A, KIAA0232, CLCC1, USP43, MFNG, INO80E, GLCE, ZNF589, PTGER4, STX6, RRAGA, ZNF322, ZNF703, LBR, AMBRA1, HMBS, RNASEK-C17orf49, TNFRSF1A, HYAL3, PURB, PRKRIP1, YIPF7, ZNF436, THOC6,
ATP5MF, AGFG1, ODF2, OLIG1, PEAR1, LYST, FKBP3, BAIAP2L1, ANKRD35, EYA1, REXO1, CDC42, C19orf38, E2F5, SMAD1, SENP5, GIP, RAB31, DNAJC13, MCUB, DNAJC2, PKIA, MICAL2, CLK4, DMBT1,
TTC33, CDK1, WASF3, RER1, CLU, NRG4, HDLBP, PEX11G, DBF4B, BBOF1, RAB27A, SF1, VPS35L, OLFML1, MAP3K13, PSKH2, SUPT7L, OAT, NRXN3, IPO5, PGD, SCAP, PKM, MUSK, ZNF282,
OAZ3, ATP6V1G1, CFAP99, AR, COQ6, TJP3, CDC14B, MPLKIP, FBL, SLC35E1, CETN2, CCDC83, IRAK1, ECE1, PDE3B, MAF1, WASHC5, MYO1A, TEX9, PDCD2L, PYGO2, SHISA4, OGDHL, APBA1, PATL1,
UMPS, NUDT4B, PCM1, ZNF775, ZIC2, MSL1, ITLN2, GRIN2C, WDR62, POLG2, SIK2, R3HDM1, LNX2, ZNF321P, PGBD1, ZNF566, DTD1, NCBP2AS2, AFAP1, ALKAL1, IHH, CARD14, CDK13, SCRIB, BOD1L1,
WRN, POLR3K, SCAF4, GEMIN6, NPFFR2, ADD1, MORC4, GOLPH3L, ZNF57, ZBTB22, DPP6, DNAJC8, GPSM2, EXOC6B, KRTDAP, SAXO2, CSRP2, ABHD14B, SCAND1, PUM1, PRKAB1, TRMT112, FAM120C, ZCCHC14, TOLLIP,
SHISA5, NVL, TIMM9, DNAI1, ZNF879, ZBTB1, ZNF274, CENPL, DDX56, DUS2, RBM47, ARMH4, UMAD1, ZNF878, URM1, ZSWIM3, MME, CDK4, PUS7L, HOXB3, BSX, OAS1, EPS8L2, LDB2, TMEM14B,
NAT10, MFSD6, TACR3, DGAT1, IL2RB, LIPG, MAP4K4, PRKCB, RNF44, EIF2A, GLRX2, SEC16B, ZNFX1, PPM1K, PGCKA1, MYCT1, TPRN, ASTE1, NBR1, SPAG17, BMPR2, HMG20B, NMB, VASP, CFTR,
ANGEL1, DHX29, GCSH, IL23A, PYROXD2, PSMF1, RPA3, ATP6V0D2, GPNMB, RASL11B, ENTREP2, FOXJ3, DOK7, UGT2B7, NHLRC2, ZNF493, NPM2, TXNDC17, RAD51D, ZNF664, BAZ2A, IQCH, ACE, COL27A1, AIDA,
FSTL5, TMPRSS4, NDUFAF4, DUSP22, PDZK1, DNMT3A, CDHR1, TMEM186, DHFR, STOML2, PDGFD, TNS4, GALK2, RNF26, NIPAL1, PRXL2A, IDNK, GPD2, INHA, OR11A1, CC2D2B, SLC34A1, VSTM5, MPC1, PKP2,
CARINH, ZC3H4, MFSD1, ETNK1, HAL, NPL, BLOC1S4, POLR3C, RETSAT, HPR, NUDT15, KMT5A, ATP5F1E, ZNF780B, TSLIG3B, SERPINA4, HCST, TTC21A, HIGD1C, PTPRF, APH1B, PRDM4, ACRBP, PADI1, LAP3,
POLE, ANO1, DKKL1, WASL, METTL9, UXS1, ADCY10, TAS2R4, AGGF1, N4BP2L1, TXNDC15, ZNF841, HGD, H2AX, TMED2, ADAM22, CCDC149, SARS2, MEI1, DTX4, ANO10, CFAP69, AFDN, TEKT3, PPA1,
STX10, ZNF891, DIS3, CCL15-CCL14, ITGB5, ZNF582, AAAS, CWC22, C11orf21, RAB1B, XKRX, ANTXRL, CCDC127, ULK2, RECQL5, GCGR, BIN2, PIK3CA, SAMD4A, NR1D2, EIF1B, INO80B, MSI2, ZCCHC3, PRR34,
PPP2R5A, USP19, TMEM253, ZNF692, CD180, STRAP, C12orf76, SMIM15, CLSTN2, PEX1, NIPAL3, CFLAR, ERAP2, ATP13A3, NEUROG2, YWHAE, ODAD4, NUP50, VTCN1, ATL3, RRBP1, DNAJB12, FGD1, COG3, TAF11,
L2HGDH, HPCAL1, TMEM43, NSMF, GRIP2, GLT8D2, CHDH, DYNLRB1, ZNF234, OSBPL11, ARID1A, MAZ, RNF225, GAS7, LIMD2, ZNF790, UBE2L5, ACCS, UBE2A, CELF4, TERF2IP, ERMAP, TRAV23DV6, ZFAND1, NEURL3,
ZNF562, SGK2, ZNF263, BCL7A, SGIP1, CACFD1, ZCCHC10, IL12RB1, DUXA, EARS2, BIN3, SNX16, AGA, RND1, KRT86, ZSCAN2, PIGY, ACY1, ZNF706, CYP27A1, NHLRC4, PCMT1, NDUFA5, IVD, DNTTIP1,
DMBX1, SLC43A1, DICER1, CLBA1, PCIF1, BRAP, NHLRC3, ZNF292, LSM2, C18orf32, GALNT5, CDK5R2, CILK1, UBL7, SPINDOC, PRKX, PPTC7, RNF181, RPUSD1, UPF3A, GLMN, NAGA, SLC27A3, SYPL1, C17orf100,
CAMK1D, CUL2, DCTN1, MATN3, SCP2, DHRS13, NFYA, MEIS1, SLC25A23, PPM1D, C15orf62, LCMT2, VPS37A, PBX1, C19orf44, KCNIP4, WDR24, EZH1, SPRTN, PMPCB, SCLY, TAX1BP1, GYPB, SCAPER, PHPT1,
HDAC10, ZNF880, LMTK3, ITGA2, TP53, PRDM6, SUMF2, UBTF, ERBB3, TRAK2, GLRX3, GALNTL6, SLC24A4, STYXL1, EEIG2, IQCK, ZNF784, KIAA1586, TAF6, CRYM, RAB6A, CASP3, RPS21, MTERF3, GEMIN7,
COL9A3, CACUL1, DNAJC1, AP1S2, SYT7, MOCS2, APLF, GTF2E1, STRADA, GARIN1B, CFAP58, ASL, ZNF229, KLRG1, BMP5, GCNT3, VPS29, MMAB, SRC, DDX24, PIK3C3, STAM2, FOXP4, SLC38A1, PRPSAP1,
METTL14, WAC, GPT, USP31, ATP6V1E1, KY, BRD8, TMSB15A, RPL3, BET1, C21orf91, HECTD4, RAET1L, CHIC2, CERS1, TM9SF3, B9D2, PDGFRB, MROH7, POLR3H, GABRG2, SIK3, SYNJ2, VPS35, RNF128,
ACAD9, ALKAL2, RPL3L, RCSD1, FLI1, FZD7, PIK3R1, HNRNPLL, ZNF416, COCH, IDI1, MXD4, SNX29, POP1, RNASEH2A, FNIP2, ZNF362, VSIG2, MKS1, BSG, TMED9, CHCHD6, PROKR2, SNRK, TXN2,
PYGB, PFDN2, ZCCHC17, SRP72, CRTC2, SLAIN1, ACADS, FZD8, FMO4, MSH5, TSR3, DNAJC25, FGFR2, SMPD2, SCAF11, TMEM39B, CFAP410, CARS2, RSPH4A, CASP5, SUMF1, TUSC1, PPP1R17, VPS45, ZNF76,
LSM8, NBEA, CFAP210, TIMM50, PREB, NACC1, FEZ1, SGSM2, GALNT4, COX6C, MYO9B, USP40, MRPL30, GTF2H3, ZBTB49, MPND, PLEKHM3, FPR3, SERPINB3, SLC25A27, ING4, EIF4EBP1, ANKRD1, DNAJC3, HOOK2,
CBLB, CLDN2, ELF1, BZW1, BORA, IRAG2, KIF1B, ZKSCAN8, LRFN1, HAUS8, PIP4K2A, RDH13, TUSC3, PUS1, SNAPC3, NEDD9, R3HCC1, CALR3, NCDN, NOTO, MARCHF8, SDK1, RBPJ, ZNF446, SMIM5,
TRAPPC9, LTC4S, ZNF8, PRMT2IP, UBE2G1, RAP1GAP, BUB3, SKP2, MAPKAPK5, FUT8, ZNF101, RABGGTA, STX3, BEST1, TIMM21, CABIN1, TMEM256, BMP4, TMC4, PRPF6, PODXL, C2CD3, AKIRIN2, RPS27, FANCA,
TP53BP1, TSC22D1, KLHL3, ABCB1, LGALS1, KCNH1, SNAI2, VPS28, TPST1, ANGEL2, TAFA2, TRAPPC10, CDH11, SLC35B4, ATL1, EPN1, SQLE, CEBPZ, NLRP2, TRIM26, RC3H1, METTL15, OR6X1, FSCN1, TAGLN2,
NSA2, CMTM7, NELFCD, FSD1, SERAC1, MSRB2, PAQR7, ARPIN-AP3S2, NRXN1, ALDH1B1, TEP1, TMBIM4, ITGB1BP1, RBM12, SMUG1, LLPH, ZNF365, GSDMD, HMCES, SRSF3, FAIM, NPHP3, LIPH, KCTD8, DCAF15,
OPN1SW, PTPN3, MGAT5, MRPS11, DDX1, AASDHPPT, SRP54, MED9, ELP5, FAM111B, B3GALNT2, CHD6, MRPS18B, SH3BP4, DNAJC10, RASGRP4, FBXL13, EFHB, CTR9, ALPK2, NUP37, DHRS11, RPL13A, WDR20, WDR6,
MRTFA, SPTA1, ZNF285, YIPF1, CNEP1R1, FBXO38, IFT20, PAM16, SETD1A, TIPRL, SLC44A2, SHH, SCAMP2, TADA1, ITPRID2, ZNF337, STMP1, GRB14, RAB11B, WWC1, HDDC2, CCDC90B, LRRC74B, SAFB, EXD2,
TRIM56, RPL18, PDGFA, RIPK2, KDM8, BARX2, RPL27A, SUN2, FAM171B, SESN3, MIB1, IFT38, CASTOR1, H2AC7, RNF223, TJP2, ITLN1, PRICKLE1, MOB3B, NPY, E2F2, RPS23, KCTD11, ZBTB20, MBD5,
RAB5IF, TRAF4, TUBA1A, SH3PXD2B, ATP5MC2, UPRT, TSC22D2, PFKFB3, MKKS, DNAJB14, DIAPH3, CLDND1, MIOS, POMK, TRAJ33, MYH14, CA13, RAN, CCSER1, PCDHB3, TBC1D2B, MTRFR, CSE1L, ODR4, PSMA3,
TPRX1, NAB2, NUAK1, CHD9, MT-ND6, SSBP1, CHTF18, SLC25A19, LAMB4, GSDMA, FBXW9, PATL2, EEF1AKMT1, ARFGEF1, TNS3, C11orf52, TRMT5, SART1, SMC6, SNX14, MPV17, PKN2, CYFIP1, KLHL25, PIGV,
KIF5C, EPHA4, RAB30, MGMT, JMY, HAGHL, LENG8, NUP62, HNRNPM, ATAD3B, C5AR2, RPL29, ADGRF2P, IMPG2, BTBD1, URB2, VWA3B, CCDC88B, PGM3, CAST, ADGRE3, TCEA2, BACE2, NPPB, NAPEPLD,
ORC5, H1-2, SPATA12, VWDE, TXNDC5, SRRM3, MPZL2, PERP, BICC1, HK3, FXYD7, ZNF70, NUDT16L1, SELENOF, CAB39, TYRP1, TM7SF2, DYNC2I2, ATXN7L3, HNRNPH2, CPNE7, IGF2BP1, PTPRZ1, ARL16, SLC4A1AP,
MGRN1, RHPN1, P2RX1, CCNJ, CTNNBL1, ARHGAP11B, MED26, AKR7A2, EIF2AK3, USP42, SPATA20, BCLAF1, MRE11, MERTK, KIFC3, ZMPSTE24, UBE2V1, SLC34A2, AREG, ANKRD49, RPS6, ALDOA, TMEM80, DMAP1, GFOD1,
MTRF1, FDX2, RAX, ADIG, MTX2, PRMT7, RDH14, FIBP, ST6GALNAC6, CREBBP, TRDJ3, CFAP53, TRAJ19, SMG9, BKGD, GSTO1, DNMBP, UBE2W, MYO15B, SLC25A24, KIN, SH2D4A, ATXN2L, ARHGAP31, AMHR2,
ZSCAN12, MTMR14, PROCR, XYLT2, CNOT6, EEF1AKMT4-ECE2, TRAF3IP3, HHLA1, ZNF33A, PCSK4, BRPF3, NCAM2, NIPSNAP3A, IL4I1, TEAD2, UBE2J1, ANKAR, MFF, CCDC24, MROH1, VGLL3, TESK2, MTRNR2L8, SLC2A4RG, ANK3
